Organism: Homo sapiens
Source: Enrichr library ARCHS4 TFs Coexp
Set type: genes whose expression correlates most with the named gene across public RNA-seq samples
Resource: http://amp.pharm.mssm.edu/archs4

Genes (299):
ZNF625 MRPS14 JUN NKX6-1 RGS5 MUSTN1 FOXF2 MGST2 FOXI3 TMEM14C FOXC2 RP3-347M6.2 TULP2 PLCL1 CNOT3 COX4I2 SPATS2L CCDC3 NT5DC2 CSPG4P13 PDGFRL OLFML2A RP11-463O9.1 TDRD1 MTCO3P13
RPL12P6 PRKAA1 RP11-52B19.10 RP11-334A14.2 DCHS2 CFH MICAL2 WDR83 TEX22 EBF1 CCL2 CTC-454I21.3 DYNLT2 BMP1 LAMC3 SEMA5A SNX3 HIPK4 PLEKHO1 KGD4 HERPUD2 RP11-392P7.1 ZCCHC14 KIRREL1 PDGFRB
NHERF2 VSTM4 PPIAP13 ECM2 TSR3 PRLHR DRD5 ST13P13 RP11-6L6.2 ARHGEF17 NRARP TMEM265 ATG101 DLC1 DPY19L2 ACSM6 DNAH17 NPM1P27 ITGA11 SNAI2 RHOJ SNRPCP6 CRIP2 PROX2 TRGV5P
RPL12P16 SERPINH1 CCDC86 DNAJB1 FOXD1 PTPRK POU2F3 RASL12 KRT8P12 RP11-193H5.8 NCK2 C1QTNF5 CYTH3 COX7A1 COL4A1 HIC1 CALD1 FERMT2 C11orf96 TAGLN AC073464.11 WFDC8 COBLL1 NTM DCP1B
ING2 SOD1 FZD10 C1orf35 PLXDC1 ABCF3 AC037459.4 B4GALNT1 ZNF613 KASH5 SMOC2 KRT18P22 MYL9 CSPG4P11 PSMD10P2 SLC9A1 COLEC11 KCNE4 NPRL3 KCTD9P6 CNN1 GLRX3P2 EGFL7 RPA4 HOXB13
ACOT1 RHOB MOCS1 SEM1 RPL19P18 RPS10P14 IGFBP7 RPL18P11 COL4A2 SH2D6 NIM1K KRTAP4-16 RPS3P2 GALNT10 C7orf25 TESC MEIS3P1 SUMO2P19 CHST2 FSAF1 SCN4B EDNRA RP11-325L12.3 SLC6A12 MED11
AC245100.1 PEAR1 TTYH2 BANF1P3 CSPG4 NID1 CHST14 EZH2P1 RELA AC090958.1 GUCY1B1 LGALS1 ARL4AP2 ZNF90P1 HES1 REM1 EPS8 COXFA4L2 RP11-90H3.1 PYM1 DNAJB4 RPL12P4 CCN4 VPS28 UBB
RPL7AP34 ISYNA1 CCN2 FBLIM1 FRZB SPRYD7 ALLC HIGD1B HOXC11 MT-ATP8 HTRA3 BGN HSPA1A LZTS2 TCEAL7 RERGL AC005752.10 CCN1 HAAO FOXL1 CCN6 RP11-278C7.1 CNOT2 PMEPA1 NDUFS4
COL9A1 ELN RPL23P10 RRAS SLC12A7 ZNF774 LRRC32 ABCC9 ATP6V1G2-DDX39B GEM LAMTOR2 PALD1 PDLIM7 CFAP20 AC240274.1 PGAP3 SPARC TSEN34 CCDC102B RPL7AP31 TCEAL9 COL5A1 ACTBP9 ESX1 EEF1A1P19
PRELP SRPX ITGA1 ADAP2 TICAM2 CHSY3 RPL34 ADGRD1 INHCAP RP11-574K11.31 RHOC GUCY1A2 HEXIM1 FZR1 TNN RP11-57K17.1 ARHGAP42 STPG4 KCNK3 GPER1 SLC5A10 KLF9 C11orf24 RP11-321N4.5 TWIST1
DNAJC5B LRRD1 FJX1 DDR2 SPRY1 ATP1A2 ARHGAP33 KCNJ8 DAD1 AMOTL1 AC002069.5 KCNT2 UNC5B ADAM5 PINK1 TVP23C-CDRT4 BLZF1 IER5 CEP170P1 GGT5 RP11-983G14.3 LHFPL6 STARD13 VENTXP4 HEYL
MGLL FN1 NFATC4 TBC1D19 MECR RPP25L GPANK1 SKA2P1 HMGB1P8 ITGA8 CDKL3 ITIH5 RP11-24M17.5 RGS16 CTD-2554C21.1 MED29 AL021546.6 HEY2 PDE8B AC007679.1 GNG11 MCAM NOTCH3 LAMC1

Gene list: FOXS1 human tf ARCHS4 coexpression
